# acetylesterase activity

Organism: Xenopus laevis
Source: Gene Ontology annotations
Aspect: molecular function
Evidence codes: IEA electronic annotation

Catalysis of the reaction: an acetic ester + H2O = an alcohol + acetate.

Genes annotated directly: enables, IEA (5):
abhd2.S, cel.2.L, cel.2.S, cel.L, cel.S

Further genes annotated to more specific terms (2):
siae.S, siae.L

Identifier: GO:0008126
Parent terms: is a short-chain carboxylesterase activity
Child terms with annotated genes: sialate O-acetylesterase activity (2)
